Disease: retinitis pigmentosa 68
Species: Rattus norvegicus
Database: Alliance of Genome Resources disease annotations
Description: A retinitis pigmentosa that has material basis in mutation in the SLC7A14 gene on chromosome 3q26.
Identifier: DOID:0110374
Synonyms: RP68; SLC7A14-RELATED CONDITION
Parent terms: is a autosomal recessive disease; is a retinitis pigmentosa
Evidence codes: IEA electronic annotation

Associated genes (1):
- Slc7a14 (solute carrier family 7, member 14): implicated via orthology, IEA based on SLC7A14 (Hsa)
